# L3 dorsal root ganglion

Organism: Mus musculus
Source: Alliance of Genome Resources curated wild-type expression
Aspect: anatomical structure

Genes expressed here (2):
- Tenm3 (teneurin transmembrane protein 3): (TS22, RNA in situ) PMID:42105753
- Adgrl2 (adhesion G protein-coupled receptor L2): (TS22, RNA in situ) PMID:42105753

Identifier: EMAPA:25166
Parent terms: is a lumbar dorsal root ganglion
